Compound: PD170566
Species: Homo sapiens
Database: Probes & Drugs

Targets (5):
- MAOA (monoamine oxidase A): biochemical pActivity 4.75; cellular pActivity 4.05
- MAOB (monoamine oxidase B): biochemical pActivity 4.19; cellular pActivity 4.79
- AOC3 (amine oxidase copper containing 3): cellular pActivity 5.89
- LOXL2 (lysyl oxidase like 2): covalent; biochemical pActivity 6.99; cellular pActivity 6.99
- KCNH2 (potassium voltage-gated channel subfamily H member 2): cellular pActivity 5.5
